Relations of Homo sapiens SLC10A4 in curated interaction databases, through Pathway Commons

SLC10A4 interacts with COL4A5 (IntAct/BioGRID) [PMID 32296183]; DNAJC30 (IntAct/BioGRID) [PMID 32296183]; SLC35A4 (IntAct/BioGRID) [PMID 32296183]; TMEM199 (IntAct/BioGRID) [PMID 32296183]; TMEM218 (IntAct/BioGRID) [PMID 32296183].